Organism: Homo sapiens
Source: Harmonizome dataset DGIdb Drug Targets 2026
Set type: drug
Association: protein-drug associations by data aggregation and curation
Measurement: association by data aggregation

Genes (31):
- GALK1 (galactokinase 1)
- USP2 (ubiquitin specific peptidase 2)
- PIN1 (peptidylprolyl cis/trans isomerase, NIMA-interacting 1)
- CBFB (core-binding factor subunit beta)
- RUNX1 (RUNX family transcription factor 1)
- TDP1 (tyrosyl-DNA phosphodiesterase 1)
- ALOX15B (arachidonate 15-lipoxygenase type B)
- KMT2A (lysine methyltransferase 2A)
- BRCA1 (BRCA1 DNA repair associated)
- BLM (BLM RecQ like helicase)
- RGS4 (regulator of G protein signaling 4)
- MPHOSPH8 (M-phase phosphoprotein 8)
- KAT2A (lysine acetyltransferase 2A)
- ALOX15 (arachidonate 15-lipoxygenase)
- POLH (DNA polymerase eta)
- RECQL (RecQ like helicase)
- APEX1 (apurinic/apyrimidinic endodeoxyribonuclease 1)
- POLB (DNA polymerase beta)
- CBX1 (chromobox 1)
- FEN1 (flap structure-specific endonuclease 1)
- USP1 (ubiquitin specific peptidase 1)
- POLI (DNA polymerase iota)
- POLK (DNA polymerase kappa)
- BAZ2B (bromodomain adjacent to zinc finger domain 2B)
- HSD17B10 (hydroxysteroid 17-beta dehydrogenase 10)
- CYP2C9 (cytochrome P450 family 2 subfamily C member 9)
- MAPT (microtubule associated protein tau)
- CYP2C19 (cytochrome P450 family 2 subfamily C member 19)
- VDR (vitamin D receptor)
- CYP1A2 (cytochrome P450 family 1 subfamily A member 2)
- EHMT2 (euchromatic histone lysine methyltransferase 2)

Gene list: AURINTRICARBOXYLIC ACID
Link: https://dgidb.org/results?searchType=drug&searchTerms=AURINTRICARBOXYLIC ACID
